# odontoblast differentiation

Organism: Rattus norvegicus
Source: Gene Ontology annotations
Aspect: biological process
Evidence codes: IBA biological aspect of ancestor; IEA electronic annotation; IEP expression pattern; IMP mutant phenotype; ISO sequence orthology; ISS sequence or structural similarity

The process in which a relatively unspecialized cell of neural crest origin acquires the specialized features of an odontoblast, a cell on the outer surface of the dental pulp whose biological function is the creation of dentin.

Genes annotated directly (7):
- Dlx3 (distal-less homeobox 3): acts upstream of or within, ISO | involved in, IEA; ISO
- Dspp (dentin sialophosphoprotein): acts upstream of or within, ISO | involved in, IEP PMID:15763925; IBA
- Fam20c (FAM20C, golgi associated secretory pathway kinase): acts upstream of or within, ISO | involved in, IEP PMID:17369251
- Lef1 (lymphoid enhancer binding factor 1): involved in, IMP PMID:20425127
- Mir875 (microRNA 875): involved in, ISO
- Smad2 (SMAD family member 2): involved in, ISS; ISO
- Tgfb1 (transforming growth factor, beta 1): involved in, ISS; IEA; ISO

Genes annotated directly: acts upstream of or within, ISO (7):
Ift80, Map1b, Tubb3, Tubb4a, Tubb4b, Tubb5, Tubb6

Identifier: GO:0071895
Parent terms: is a neuroepithelial cell differentiation
